# dhx9

Organism: Homo sapiens
Source: Harmonizome dataset GeneRIF Biological Term Annotations
Set type: biological term
Association: gene-biological term associations from literature-supported statements describing functions of genes
Measurement: association by literature curation

DEAH (Asp-Glu-Ala-His) box helicase 9. This gene encodes a member of the DEAH-containing family of RNA helicases. The encoded protein is an enzyme that catalyzes the ATP-dependent unwinding of double-stranded RNA and DNA-RNA complexes. This protein localizes to both the nucleus and the cytoplasm and functions as a transcriptional regulator. This protein may also be involved in the expression and nuclear export of retroviral RNAs. Alternate splicing results in multiple transcript variants. Pseudogenes of this gene are found on chromosomes 11 and 13.[provided by RefSeq, Feb 2010] (NCBI Entrez Gene Database, 1660)

Genes (5):
DHX9 KIF1B MAVS SOX4 TP53
